Organism: Canis lupus familiaris
Source: Gene Ontology annotations
Aspect: biological process
Evidence codes: IEA electronic annotation

Genes annotated directly (1):
- GLB1 (galactosidase beta 1): involved in, IEA

GO term: keratan sulfate proteoglycan catabolic process
The chemical reactions and pathways resulting in the breakdown of keratan sulfate proteoglycans, which consist of a core protein linked to a keratan sulfate glycosaminoglycan. The keratan sulfate chain is composed of the repeating disaccharide unit beta-(1,4)-N-acetyl-D-glucosamine-beta-(1,3)-galactose, both of which can be sulfated.
Identifier: GO:0042340
Synonyms: keratan sulfate breakdown; keratan sulfate catabolism; keratan sulfate degradation; keratan sulphate catabolic process; keratan sulphate catabolism
Parent terms: is a proteoglycan catabolic process; is a keratan sulfate proteoglycan metabolic process
